GO term: bHLH transcription factor binding
Species: Arabidopsis thaliana
Database: Gene Ontology annotations
Description: Binding to a basic Helix-Loop-Helix (bHLH) superfamily of transcription factors, important regulatory components in transcriptional networks of many developmental pathways.
Identifier: GO:0043425
Parent terms: is a DNA-binding transcription factor binding
Aspect: molecular function
Evidence codes: IDA direct assay; IPI physical interaction

Genes annotated directly (3):
- HBI1 (basic helix-loop-helix (bHLH) DNA-binding superfamily protein): enables, IDA PMID:23221598
- MYC3 (Basic helix-loop-helix (bHLH) DNA-binding family protein): enables, IPI with MYC4 PMID:21335373
- MYC4 (Basic helix-loop-helix (bHLH) DNA-binding family protein): enables, IPI with MYC3 PMID:21335373
